Organism: Mus musculus
Source: miEAA, GO Annotations indirect mature

microRNAs (1):
- mmu-miR-425-5p

microRNA set: microtubule cytoskeleton organization involved in mitosis (GO:1902850)
